Organism: Homo sapiens
Source: Probes & Drugs

Targets (6):
- HPGD (15-hydroxyprostaglandin dehydrogenase): biochemical pActivity 5.1
- FFP: biochemical pActivity 4.8
- PKM (pyruvate kinase M1/2): biochemical pActivity 5.05
- RORC (RAR related orphan receptor C): biochemical pActivity 4.9
- HSD17B10 (hydroxysteroid 17-beta dehydrogenase 10): biochemical pActivity 5.4
- ALDH1A1 (aldehyde dehydrogenase 1 family member A1): biochemical pActivity 5.0

Compound: PD232274
